Organism: Saccharomyces cerevisiae S288C
Source: Gene Ontology annotations
Aspect: cellular component
Evidence codes: IBA biological aspect of ancestor; IDA direct assay; IMP mutant phenotype; IPI physical interaction

Genes annotated directly (4):
- GCD11: part of, IPI with SUI2 PMID:23775072; IMP PMID:8417348; IPI PMID:8947054; IBA
- SUI2: part of, IPI with GCD11 PMID:23775072; IMP PMID:2649894; IPI PMID:8947054; IBA
- YGR054W: part of, IBA
- SUI3: part of, IDA PMID:12137565; IMP PMID:12137565; IPI with SUI2 PMID:23775072; IPI PMID:8947054; 1 more

GO term: eukaryotic translation initiation factor 2 complex
Complex of three heterogeneous polypeptide chains, that form a ternary complex with initiator methionyl-tRNA and GTP. This ternary complex binds to free 40S subunit, which subsequently binds the 5' end of mRNA.
Identifier: GO:0005850
Synonyms: eIF-2; eIF2
Parent terms: is a protein-containing complex; part of cytoplasm
